Organism: Homo sapiens
Source: Gene Ontology annotations
Aspect: biological process
Evidence codes: ISS sequence or structural similarity

Genes annotated directly (1):
- IL6 (interleukin 6): involved in, ISS

GO term: glucagon secretion
The regulated release of glucagon from secretory granules in the A (alpha) cells of the pancreas (islets of Langerhans).
Identifier: GO:0070091
Parent terms: is a peptide hormone secretion
